Gene list: red
Species: Homo sapiens
Database: Harmonizome dataset GeneRIF Biological Term Annotations
Set type: biological term
Association: gene-biological term associations from literature-supported statements describing functions of genes
Measurement: association by literature curation

Genes (167):
ABCB10, ABCB5, ABCB6, ACHE, ACKR1, ADCY8, ADIPOQ, AGER, AHSP, AKAP5, ALDH2, ALOX5, ANXA7, APOB, APOE, APP, APRT, AQP1, ASIP, ATP1A1, ATP5IF1, BCAM, BCL11A, BMP1, C1QBP,
C3, CALB1, CASP3, CD34, CD36, CD44, CD47, CD55, CD59, CDKN1A, CDKN2A, CNGB3, COMT, CR1, CR2, CRP, CSF1, CXCL8, CYP17A1, CYP1A1, CYP1A2, CYP2E1, CYP3A4, DDAH1, DEFA5,
DHFR, EDN3, EGLN1, EPB41, EPB42, EPO, ESR1, F12, F3, FADS1, FADS2, FAS, FCER2, FHOD1, FOLH1, FOXO3, G6PD, GAPDH, GATA1, GATA2, GDF15, GYPA, HBA1, HGF, HIF1A,
HK1, HLA-B, HLA-DQB1, HLA-DRB1, HMGCR, HP, IAPP, ICAM1, ICAM4, IFNG, IK, IL6, ITGA4, ITGAV, ITGB1, ITGB3, KCNN4, KEL, KRAS, LGALS3, LYN, MAD1L1, MAPK1, MAPK3, MC1R,
MFHAS1, MITF, MMP7, MTHFR, NAT1, NAT2, NMNAT1, NMNAT3, NOS2, NOS3, NOX1, NR2F2, OCA2, OPN1LW, OPN1MW, OPN1SW, PARP1, PDCD5, PDGFRB, PIEZO1, PIGM, PLA2G4A, PLAU, PLAUR, POMC,
PRDX2, PRKCA, PRNP, PTGS2, RHCE, RHD, RPS19, SELP, SERPINH1, SIRPA, SLC12A4, SLC12A6, SLC19A1, SLC2A1, SLC45A2, SLC4A1, SMIM1, SNCA, SOD1, STOM, SULT1A1, SYP, TERT, TFRC, TGFB1,
THBS1, TIMP1, TIMP2, TIMP3, TNF, TPCN2, TPMT, TPSAB1, TRPV1, TRPV2, TRPV6, TYR, TYRP1, UGT2B17, VCAM1, VEGFA, XPC
